Intravenous Substance Abuse
Homo sapiens, Rat Genome Database disease ontology annotations

Abuse, overuse, or misuse of a substance by its injection into a vein.

Identifier: DOID:9008753
Synonyms: Intravenous Drug Abuse; intravenous drug use disorder; Parenteral Drug Abuse
Parent terms: is a substance abuse
Evidence codes: IAGP association of genotype and phenotype

Genes annotated directly (1):
- CNR1 (cannabinoid receptor 1): IAGP PMID:9106242
